Transcription factor: ZFP82 (ZFP82 zinc finger protein)
Species: Homo sapiens
Database: ChEA3 tissue library, all tissues
Content: genes co-expressed with the factor in samples of this tissue

Co-expressed genes (300):
NAT1, ZNF660, TTC33, TEFM, AMN1, SLC37A3, HNRNPA1P19, ZC3H8, HNRNPA1P74, RP11-510I21.1, SWSAP1, KMO, ZNF713, TMA16P1, TMA16P2, ARK2N, RNF8, ACP1, BMPR1B, C2orf81, SETMAR, PACRGL, MED7, CACYBP, ZNF793,
BMS1P16, RP11-515E23.1, ZNF430, TMEM80, ZBTB8B, PSMG4, KCTD19, RNFT2, C1orf167, ZNF382, PAAF1, TTC19, AP006285.1, AP006285.2, ZNF714, HNRNPA1P3, PDE6A, PTBP2, ZNF626, BDH2P1, SPDYE5, IGHVII-23-1, RO60, ALKBH2, RCN2,
FZD3, ZNF675, OR2A7, RP11-266L9.1, CA5A, TUBA1A, RP11-44D5.1, OLA1P3, SMC5, AC073065.3, ZNF99, SDHAF4, GOLPH3L, U2AF1L4, RP11-2I17.1, CBX5, TIAL1, COX15, ZNF568, HINFP, EIF3KP2, PTGES3L, CTC-281F24.3, ST8SIA2, C6orf141,
RP11-583F2.1, STRC, TCEANC, MRPL42, RANP5, TCF23, C6orf62, C17orf75, CIBAR1P2, RP11-307A17.2, ZNF286B, BNIP3P37, ZNG1F, PPP5D1P, MCF2L2, AGO3, ZNF738, BMS1P8, MSMO1, GVQW1, SPATA31A7, SSBP2, WNK3, ACER1, WBP2NL,
PON2, ACOXL, FAM221A, SRP9, SNTG1, CYP3A43, FAM227A, ZNF814, AL365202.1, SRP14, C2orf92, CXADR, WSB1, ASZ1, SPDYE21, CATIP, DISP2, CTD-2651B20.5, FEZ1, MLLT11, ZNF121, AC000041.10, MARCHF6, HDAC2, RGS9,
DNAJC18, SPDYE2B, CPLANE1, ZNF273, HRH4, POU5F2, CRMP1, PXYLP1, ZNF566, SPATA6L, RP11-466G12.2, NREP, SPACA6, TMEM169, GRAMD4P3, UBE2N, IGFL2, AC156455.2, ZBTB8A, BCL11A, ZNF788P, BNIP3P28, SRSF12, POTEH, DRAXIN,
STMND1, JAKMIP2, HCAR1, SCRG1, RP11-809N15.3, ATP1A4, MYO18A, PTGR2, BLCAP, SANBR, ZFP14, CATSPERG, ZNF716, ATAT1, ANKRD45, C3orf70, USHBP1, ADD2, SLC36A2, OR8S1, IFT22, RP11-288E14.2, ZNF197, LINC02210, RPS4XP15,
SRGAP3, GSTA4, TRIM73, PCDHA4, CMB9-22P13.1, TCTN1, CCDC150, PKD1L2, ZNF891, YWHAQP5, ASB3, CCDC122, ZNF519, RPGRIP1L, RP11-15G8.1, RP11-74M13.4, RP5-1000K24.2, BTF3L4, UBE2W, SMYD4, ODAPH, RP11-362F19.2, FBXL2, DPYSL5, EPB41L4A,
SKA2, CRYBB2P1, ZNF100, PCDHA9, HMGN3, ZNF385C, ADRA1A, AC012454.4, OR7D2, TMEM60, MORF4L1, FAHD1, ATP1B3P1, ZNF431, MPV17L, CERS5, RUFY3, CRYZL1, CCDC90B, FNBP1L, ELOCP33, MAP3K15, SOX4, MRPS17P1, STMN1,
HSD17B7, ZNF19, ATP8B3, DNMT3A, TMEM266, ALG11, GAN, RP11-217O12.1, CCNB3P1, TSLIG3C, DENND10, MED17, CTD-2521M24.4, SAG, ZBTB25, CFAP97D1, SEC14L6, GLRXP3, CPT1C, CDH7, SMIM31, AP4S1, LASP1NB, GUSBP2, CDKL5,
SMU1, UBE2NL, SLC19A4P, FBXO22, PTEN, FXYD6, PNPLA1, BRD3, PCDHB2, KCNK10, FGF13, SKP1, EFCAB6, NPFFR1, ETFBKMT, MPLKIP, SBNO1, CHAF1B, IZUMO2, SPRED3, ZNF91, TRA2A, AC111200.2, SMN2, MAPK10,
CTD-2192J16.17, UBXN2A, ZNF527, CD200, AC110926.4, ZNF674, TRMT10B, NFIB, UQCRHL, TBCCD1, H3P12, C12orf76, TMEM213, HAP1, OLA1P2, CALM2, SNRPGP15, TRAPPC2, RNF2, HOGA1, RHBG, ZC2HC1A, IFT81, STAU2, KMT2E
